positive regulation of RNA polymerase II regulatory region sequence-specific DNA binding (GO:1905636)
Mus musculus, miEAA, GO Annotations indirect mature

microRNAs (9):
- mmu-miR-149-5p
- mmu-miR-17-5p
- mmu-miR-20a-5p
- mmu-miR-26a-5p
- mmu-miR-590-3p
- mmu-miR-344d-3p
- mmu-miR-132-3p
- mmu-miR-410-3p
- mmu-miR-344e-3p
